Organism: Homo sapiens
Source: Harmonizome dataset Pathway Commons Protein-Protein Interactions
Set type: interacting protein
Association: protein-protein associations from low-throughput or high-throughput protein-protein interaction data
Measurement: association by data aggregation

Genes (11):
- CDK2 (cyclin dependent kinase 2)
- CNTFR (ciliary neurotrophic factor receptor)
- CSNK1D (casein kinase 1 delta)
- EGR2 (early growth response 2)
- LMNA (lamin A/C)
- RASA4 (RAS p21 protein activator 4)
- SEPTIN2 (septin 2)
- SLC25A20 (solute carrier family 25 member 20)
- UBC (ubiquitin C)
- WWOX (WW domain containing oxidoreductase)
- XRCC6 (X-ray repair cross complementing 6)

Gene list: HN1L
hematological and neurological expressed 1-like.  (NCBI Entrez Gene Database, 90861)
Link: http://www.ncbi.nlm.nih.gov/gene/90861
